Organism: Homo sapiens
Source: Harmonizome dataset Reactome Pathways
Set type: pathway
Association: protein-pathway associations from curated pathways
Measurement: association by literature curation

Genes (19):
ABAT, ALDH5A1, CPLX1, DNAJC5, GAD1, GAD2, HSPA8, RAB3A, RIMS1, SLC32A1, SLC6A1, SLC6A11, SLC6A12, SLC6A13, SNAP25, STX1A, STXBP1, SYT1, VAMP2

Set: GABA synthesis, release, reuptake and degradation
Link: http://www.reactome.org/PathwayBrowser/#/R-HSA-888590
